# Aarskog syndrome

Organism: Homo sapiens
Source: Enrichr library Rare Diseases AutoRIF Gene Lists
Set type: genes associated with a disease
Resource: https://amp.pharm.mssm.edu/geneshot/

Genes (17):
- FMR1 (fragile X messenger ribonucleoprotein 1)
- FGD6 (FYVE, RhoGEF and PH domain containing 6)
- CDC42 (cell division cycle 42)
- AFP (alpha fetoprotein)
- MAL (mal, T cell differentiation protein (MAL blood group))
- RHO (rhodopsin)
- SRC (SRC proto-oncogene, non-receptor tyrosine kinase)
- FGD2 (FYVE, RhoGEF and PH domain containing 2)
- CYFIP1 (cytoplasmic FMR1 interacting protein 1)
- PHF8 (PHD finger protein 8)
- GAN (gigaxonin)
- FGD3 (FYVE, RhoGEF and PH domain containing 3)
- RUNX2 (RUNX family transcription factor 2)
- ARHGEF1 (Rho guanine nucleotide exchange factor 1)
- FGD1 (FYVE, RhoGEF and PH domain containing 1)
- ALAS2 (5'-aminolevulinate synthase 2)
- ALB (albumin)
